Organism: Mus musculus
Source: miEAA, GO Annotations indirect mature

microRNAs (13):
mmu-miR-1191a, mmu-miR-17-5p, mmu-miR-185-5p, mmu-miR-1943-5p, mmu-miR-1948-3p, mmu-miR-203-3p, mmu-miR-20a-5p, mmu-miR-3061-3p, mmu-miR-31-5p, mmu-miR-3473a, mmu-miR-694, mmu-miR-882, mmu-miR-92a-3p

microRNA set: female genitalia morphogenesis (GO:0048807)
